PAX2 (paired box 2)
Homo sapiens, ChEA3 tissue library, hematopoietic

Content: genes co-expressed with the factor in samples of this tissue

Co-expressed genes (300):
CH507-236L23.5, OR1F2P, TAS2R2, SPANXN3, PRAMEF10, VN1R92P, USP9YP27, IGHVIII-67-2, RP11-93K22.7, CT476828.1, CT476828.10, CT476828.12, CT476828.13, CT476828.14, CT476828.16, CT476828.17, CT476828.18, CT476828.19, CT476828.2, CT476828.23, CT476828.24, CT476828.25, CT476828.3, CT476828.4, CT476828.6,
CT476828.9, RP11-272G22.1, AC006133.7, CYCSP8, OR10J7P, CPXCR1, TUBB8P5, OR2M7, CST11, PGAM1P9, ASCL3, AQP12A, SLC20A1P1, RP11-56P9.8, FSHB, RAB28P3, DPP3P1, RP11-7G12.2, SOX3, DUX4L8, MTND4P31, EEF1A1P40, PNLIP, RP11-81M19.3, CA15P2,
SLC22A7, SSU72L4, RP11-118M12.1, VN1R34P, LMAN1L, RP11-795A2.3, RP13-26D14.2, RP11-305A4.5, OR4D10, ADAM3B, OR11K2P, MTHFR, FAM166AP9, MBD3L4, DUX4L25, TRBV25OR9-2, RPS2P25, SLC9B1P3, C11orf16, RP11-852E15.1, DUX4L20, DUX4L22, DUX4L23, DUX4L24, RP11-557J10.3,
RP11-275N1.3, CLUHP5, AQP12B, HNRNPCP9, H2AB3, MTCYBP31, DBX2, C2CD4D, CH507-9B2.9, RP11-64D22.5, YBX1P5, PLK5, GMPSP1, MBD3L3, RP11-809H16.3, HOXD11, PPATP2, RPS28P1, ORAI2, HM190170.1, RP11-753C18.8, TRIM51DP, HNRNPDLP4, ACTRT2, VN1R28P,
RP13-77O11.12, MTND4LP20, IGLJ5, AC093084.1, OR4U1P, RP11-402P6.9, KRTAP10-13P, CLEC9A, LARP7P4, OR8D2, RP11-448K10.1, RP11-366M4.18, RBMXP2, KLK8, RP11-402P6.15, CICP11, OR10H3, BTN1A1, RP11-707M1.7, RP11-707M1.9, OR5BN2P, CYP26A1, AC007742.3, ELOCP26, TXNDC2,
AP001425.14, GPC3, RP11-710E1.1, MTND5P18, RP11-404F10.6, PCBP3, NDUFB9P1, POU5F1P7, SDR9C7, TRIM64DP, RP11-572M11.2, SPTLC1P3, LINC02914, AP3B2, CDADC1, ZDBF2, SCML2P1, RP11-62H7.3, HOXD3, NF1P12, RARB, EPHX4, RP11-294C11.3, APOBEC3AP1, TMEM139,
ITPRID1, PRDX1, OR7E129P, RP11-41L14.1, ALG5, TRAV36DV7, CTD-2355J17.2, RBM22P13, CCDC140, RP11-520H14.1, RP11-506H20.2, ANHX, CEACAM16, TMPRSS15, EBLN1, RP11-511B7.1, LRRC38, LETM1P2, ELOA3DP, RP11-123J14.1, DLGAP2, RP11-748L13.7, RP11-143E21.1, RP11-268G12.2, ZNF736P2Y,
HDHD3, RP11-338O1.3, TMEM202, RP11-718B12.1, HMGCS2, ELOCP22, OR52K2, PDLIM1P1, POM121L4P, PRSS38, RP11-723O4.3, RP11-408E5.4, RP13-643D4.1, IFNA13, TSPY13P, HSPA8P18, TAC1, RPL36AP35, CAMSAP3, RP11-340C20.3, OR2Y1, ZNF705A, AOX1, SRIP2, RCC2P1,
B3GNT3, SOAT2, RPL21P50, SP5, LINGO1, CETN1, LRRTM1, PABPC1P12, RNF7, ADAD1, EXOC3L1, RP11-402P6.13, FOXA2, CIBAR2, SMTNL2, RCOR2, RP11-101E5.7, MYO7A, GGNBP2, NCKAP1, MTCO3P31, NHLH2, UCN2, KARS1P1, RBMXP4,
CDY5P, CDY9P, OR7E23P, SIGLEC20P, RP11-15P13.1, APLP1, ADAD1P2, RPL9P31, RP11-395C3.1, COX5BP8, OAS3, ZNF840P, NCBP3, POU5F1, CSMD1, FAM174B, CCNG1P1, CCM2L, RP11-322L17.1, ME1, CERS1, C2CD4C, RPL5P4, SMIM10L2A, AC130360.8,
SMARCE1P2, GTF2A1L, SHISA3, DRP2, TBX1, CTBP2P1, ZNF705D, EBF4, SMLR1, RP4-609E1.2, RSPO3, AC125238.2, INSRR, SRIP3, MMRN1, TRIP11, SEMA3G, AP000593.5, BCAR1, CIZ1, RP4-801G22.3, OR4K14, PMP2, NOP14, RP11-815J4.7,
AK6P2, PCDHGA3, SFMBT1, RP11-438P9.2, TRDN, FAM166AP5, DKK2, HOMER2P2, SOX2, RP1-85D24.3, SLC22A24, RP6-159A1.2, SIGLEC12, ACTR5, TTC1, DAO, ENTREP2, AP000357.4, ABCA2, ZNF670-ZNF695, AC008265.2, DUSP9, LGI2, RP11-115D7.3, SNX18P10
